microRNA set: SLC25A29
Species: Homo sapiens
Database: miEAA, NPInter precursor

microRNAs (2):
hsa-mir-148a, hsa-mir-148b
